# NEURODEVELOPMENTAL DISORDER WITH SEVERE MOTOR IMPAIRMENT, ABSENT LANGUAGE, CEREBRAL HYPOMYELINATION, AND BRAIN ATROPHY

Organism: Homo sapiens
Source: Rat Genome Database disease ontology annotations
Evidence codes: IAGP association of genotype and phenotype

This disease is characterized by the onset of these features soon after birth or in early infancy. Affected individuals make almost no developmental progress, are unable to sit or walk, do not acquire speech, have poor visual fixation, and show poor overall growth associated with feeding problems. Brain imaging shows hypomyelination, thin corpus callosum, and cerebral and cerebellar atrophy.

Genes annotated directly (1):
- TAF8 (TATA-box binding protein associated factor 8): IAGP from ClinVar; IAGP from OMIM; IAGP from ClinVar PMID:25741868; 1 more

Identifier: DOID:9007324
Synonyms: NEDMLHB
Parent terms: is a Neurodevelopmental Disorders; is a Atrophy; is a Hereditary Central Nervous System Demyelinating Diseases; is a Motor Disorders; is a language disorder
